GO term: double-strand break repair via homologous recombination
Species: Candida albicans SC5314
Database: Gene Ontology annotations
Description: The error-free repair of a double-strand break in DNA in which the broken DNA molecule is repaired using homologous sequences. A strand in the broken DNA searches for a homologous region in an intact chromosome to serve as the template for DNA synthesis. The restoration of two intact DNA molecules results in the exchange, reciprocal or nonreciprocal, of genetic material between the intact DNA molecule and the broken DNA molecule.
Identifier: GO:0000724
Synonyms: HDR; homologous recombinational repair; homology-directed repair; HRR; Rad51-dependent recombinational repair; Rhp51-dependent recombinational repair
Parent terms: is a recombinational repair; is a double-strand break repair
Child terms with annotated genes: double-strand break repair via break-induced replication (11); double-strand break repair via synthesis-dependent strand annealing (5); replication-born double-strand break repair via sister chromatid exchange (2)
Aspect: biological process
Evidence codes: IBA biological aspect of ancestor; IEA electronic annotation; IMP mutant phenotype

Genes annotated directly (5):
- CAALFM_C600540WA (uncharacterized protein): acts upstream of or within, IEA
- RAD51 (recombinase): acts upstream of or within, IMP PMID:20206282; IMP PMID:37080389; IEA
- RAD52 (recombinase): acts upstream of or within, IMP PMID:15306020 | involved in, IBA
- RAD57 (putative DNA-dependent ATPase): acts upstream of or within, IEA
- MCM6 (MCM DNA helicase complex subunit): acts upstream of or within, IEA

Genes annotated directly: acts upstream of or within, IEA | involved in, IBA (7):
CAALFM_C400460CA, CAALFM_C504790CA, MMS21, MRE11, RAD1, RDH54, SMC5

Genes annotated directly: involved in, IBA (12):
- CAALFM_C107980CA (uncharacterized protein)
- RFA1 (replication factor A subunit protein)
- CAALFM_C112830CA (uncharacterized protein)
- PPH3 (phosphoprotein phosphatase PP4 catalytic subunit)
- SMC6 (DNA repair protein)
- CAALFM_C500230CA (endonuclease)
- REV3 (Rev3p)
- SGS1 (ATP-dependent DNA helicase)
- RFA2 (Rfa2p)
- MEC3 (Mec3p)
- SEM1
- RAD59 (Rad59p)

Further genes annotated to more specific terms (14):
CAALFM_C407220CA, CAALFM_CR03340CA, CDC45, CDC46, CDC47, CDC54, DLH1, MCD1, MCM2, MCM3, MPH1, PSF2, RAD54, SLD5
